# GOBP_CELL_ADHESION_MEDIATED_BY_INTEGRIN

Organism: Homo sapiens
Source: MSigDB 2026.2.Hs, GO biological process

cell adhesion mediated by integrin

Members (82):
- DPP4 (dipeptidyl peptidase 4)
- JAM3 (junctional adhesion molecule 3)
- ITGA2B (integrin subunit alpha 2b)
- P2RY12 (purinergic receptor P2Y12)
- TESC (tescalcin)
- ITGA4 (integrin subunit alpha 4)
- LIF (LIF interleukin 6 family cytokine)
- ITGB2 (integrin subunit beta 2)
- VCAM1 (vascular cell adhesion molecule 1)
- PDE3B (phosphodiesterase 3B)
- FERMT1 (FERM domain containing kindlin 1)
- CXCL13 (C-X-C motif chemokine ligand 13)
- CD3E (CD3 epsilon subunit of T-cell receptor complex)
- MUC1 (mucin 1, cell surface associated)
- ICAM2 (intercellular adhesion molecule 2)
- HRG (histidine rich glycoprotein)
- SKAP1 (src kinase associated phosphoprotein 1)
- ITGB7 (integrin subunit beta 7)
- PLAU (plasminogen activator, urokinase)
- CYP1B1 (cytochrome P450 family 1 subfamily B member 1)
- SFRP2 (secreted frizzled related protein 2)
- SWAP70 (switching B cell complex subunit SWAP70)
- EFNA1 (ephrin A1)
- ICAM1 (intercellular adhesion molecule 1)
- LPXN (leupaxin)
- ITGB6 (integrin subunit beta 6)
- ADA (adenosine deaminase)
- EPHA8 (EPH receptor A8)
- ADAM9 (ADAM metallopeptidase domain 9)
- FOXC2 (forkhead box C2)
- ITGAM (integrin subunit alpha M)
- WNK1 (WNK lysine deficient protein kinase 1)
- ICAM3 (intercellular adhesion molecule 3)
- MMRN2 (multimerin 2)
- SYK (spleen associated tyrosine kinase)
- ITGA2 (integrin subunit alpha 2)
- ITGAD (integrin subunit alpha D)
- PTK2 (protein tyrosine kinase 2)
- RET (ret proto-oncogene)
- ITGAV (integrin subunit alpha V)
- LYN (LYN proto-oncogene, Src family tyrosine kinase)
- ITGAL (integrin subunit alpha L)
- FBN1 (fibrillin 1)
- COL16A1 (collagen type XVI alpha 1 chain)
- SNAI2 (snail family transcriptional repressor 2)
- ITGB1BP1 (integrin subunit beta 1 binding protein 1)
- ITGBL1 (integrin subunit beta like 1)
- ITGB1 (integrin subunit beta 1)
- VTN (vitronectin)
- PLPP3 (phospholipid phosphatase 3)
- SERPINE1 (serpin family E member 1)
- NCKAP1L (NCK associated protein 1 like)
- ITGA11 (integrin subunit alpha 11)
- TGFB2 (transforming growth factor beta 2)
- PIEZO1 (piezo type mechanosensitive ion channel component 1 (Er blood group))
- ITGB8 (integrin subunit beta 8)
- MMRN1 (multimerin 1)
- SNED1 (sushi, nidogen and EGF like domains 1)
- ICAM5 (intercellular adhesion molecule 5)
- EPHA2 (EPH receptor A2)
- ITGB4 (integrin subunit beta 4)
- CIB1 (calcium and integrin binding 1)
- EMILIN2 (elastin microfibril interfacer 2)
- ACER2 (alkaline ceramidase 2)
- CCL5 (C-C motif chemokine ligand 5)
- NEXMIF (neurite extension and migration factor)
- RAC3 (Rac family small GTPase 3)
- NPNT (nephronectin)
- FYB2 (FYN binding protein 2)
- PIK3CG (phosphatidylinositol-4,5-bisphosphate 3-kinase catalytic subunit gamma)
- ITGA5 (integrin subunit alpha 5)
- ITGB3 (integrin subunit beta 3)
- CCN3 (cellular communication network factor 3)
- ITGAX (integrin subunit alpha X)
- CCL21 (C-C motif chemokine ligand 21)
- ADAM17 (ADAM metallopeptidase domain 17)
- PTPN11 (protein tyrosine phosphatase non-receptor type 11)
- ICAM4 (intercellular adhesion molecule 4 (Landsteiner-Wiener blood group))
- EMILIN1 (elastin microfibril interfacer 1)
- ITGB5 (integrin subunit beta 5)
- FERMT3 (FERM domain containing kindlin 3)
- PODXL (podocalyxin like)

Exact source: GO:0033627
